Disease: Allan-Herndon-Dudley syndrome
Species: Rattus norvegicus
Database: Rat Genome Database disease ontology annotations
Description: A syndrome that has material basis in mutation in the MCT8 gene on chromosome Xq13.
Identifier: DOID:0050631
Synonyms: AHDS; Allan-Herndon syndrome; MCT8 (SLC16A2)-specific thyroid hormone cell transporter deficiency; mental retardation and muscular atrophy; Monocarboxylate Transporter 8 (Mct8) Deficiency; Monocarboxylate transporter-8 deficiency
Parent terms: is a X-linked recessive disease; is a syndrome; is a muscular atrophy; is a Muscle Hypotonia; is a X-Linked Intellectual Developmental Disorders
Evidence codes: ISO sequence orthology; ISS sequence or structural similarity

Genes annotated directly (1):
- Slc16a2 (solute carrier family 16 member 2): ISO from CTD; ISO from OMIM; ISO from ClinVar PMID:15488219; 1 more
